Organism: Homo sapiens
Source: Enrichr library ARCHS4 Kinases Coexp
Set type: genes whose expression correlates most with the named gene across public RNA-seq samples
Resource: http://amp.pharm.mssm.edu/archs4

Genes (299):
MTHFD1L, TCOF1, SPAG5, MAD2L1, CENPO, NIFK, PRAME, HSP90AB1, MCM7, MYBL2, GMNN, XRCC5, ETF1, DDX21, PDCD11, CHML, RARS1, TMPO, RRP1B, CBX3, HAUS6, ECT2, PTGES3, DHX15, MTREX,
ANAPC1, KIF4A, TSR1, SMC4, KHSRP, DHFR, IGF2BP1, NAA50, MCM6, BTF3, EIF1AX, LMNB2, CDC6, PLK1, BRIX1, GINS1, DTL, MTHFD1, CSE1L, TCP1, ENO1, IPO5, PAICS, MDC1, ABCE1,
PPP1CC, CCT8, CENPU, PPIA, RACGAP1, EIF4G1, MCM2, HASPIN, NSD2, RPL4, NDC1, PCNA, RPL12, KPNB1, NONO, NCAPD2, XPO5, ABCB10P4, EFTUD2, SF3B3, KIF11, RECQL4, LRPPRC, STIL, NUP153,
GLO1, NPM1, CDC25A, CDCA7L, BOP1, SNRPB, ORC1, CDCA2, LDHB, KIF23, DHX9, RUMY4, YBX1, ILF2, RSL1D1, BAZ1B, SSB, UBA2, ALDH1A2, CDCA5, GART, MTHFD2, CCNB1, VDAC1, TNPO1,
RBBP8, MASTL, ARHGAP19, GMPS, TRAP1, PLK4, IQGAP3, RFC3, DIAPH3, WDHD1, NSUN2, RRM2, VARS1, IGF2BP3, CCNF, CCT6A, HMMR, FOXM1, SERBP1, FANCI, CDC45, DEPDC1, PSMG1, RUMY2, DKC1,
HMGA1, CKAP5, BRCA1, MKI67, CDC20, TFDP1, TOP3B, OLA1, RP11-555K2.2, PARP1, MCM3, DSCC1, YARS1, NCAPD3, CIP2A, POLA1, HNRNPAB, INCENP, RAD51AP1, NOLC1, ATAD2, CNOT1, ZWINT, DNAJC9, MTFR2,
FEN1, IPO7, RAD54L, PDS5A, MSH6, NUP155, RPS17, NCAPG, SKA3, DLGAP5, MELK, CEP85, HNRNPU, TUBB, TICRR, RAN, HEATR1, CAPRIN1, SAE1, SYNCRIP, C1QBP, USP1, NCAPH, RFWD3, PUS7,
KNTC1, PRKDC, JPT2, RANBP1, NME1, IARS1, CDC27, TARS1, BUB1, CHAF1A, NUS1, PHB1, AURKB, NUP188, TTK, GCN1, EXO1, HSPD1, NPM3, ESPL1, IPO4, CAD, CCNA2, G3BP1, CCT3,
RCC1, AHCY, IMPDH2, PRMT5, PPM1G, MSH2, CHEK1, PRPF40A, BUB1B, KDM1A, BLM, WDR5, ILF3, KIF20A, RBBP7, NUP133, SRSF1, SMARCC1, TOMM20, RRM1, SMC1A, AHCTF1, AURKA, KIFC1, TPX2,
RFC4, LMNB1, NCAPG2, SSRP1, HJURP, ATIC, HDGF, TOPBP1, TRIP13, HSPA9, CLSPN, NEMP1, MCM4, AK2, CEP55, NOC2L, PRC1, SHMT2, NOP14, MCM10, MCMBP, CDC7, RPS10, PPAT, TPR,
CTNNAL1, CCT5, XPOT, HNRNPA1, ARHGAP11A, HNRNPF, URB2, XRCC6, EPRS1, PPIL1, HNRNPA2B1, CCT2, SPDL1, STIP1, KIF14, RCC2, LARS1, DDX54, TFAM, MRTO4, PTBP1, NOC3L, CCT4, WDR43, GNPNAT1,
HNRNPC, TASOR2, PUM3, LBR, MYBBP1A, FAR2P4, EIF3B, DDX46, DEK, XPO1, KIF2C, TIMELESS, GTPBP4, TCF19, RUMY3, SUPT16H, IARS2, ANP32A, PA2G4, CTPS1, RPL7L1, UTP14A, ANLN, CCT7

Gene list: SRPK1 human kinase ARCHS4 coexpression
